QSK (SIK family kinase 3)
Homo sapiens, KEA3, The Kinase Library library

Content: substrates predicted from peptide-array kinase motifs

Predicted substrates (773):
FNDC3B, MYCN, SSH2, DNAJC7, SHC1, APBA1, FRY, DMXL1, TMCC2, TNFRSF10A, TCOF1, NOL10, RBSN, KCNN3, GIPC1, TNKS, MB21D2, SIGLEC7, PLPBP, MNAT1, SCLT1, KIAA1614, EML3, PLEKHM3, DDX10,
PRR14, REM2, IQGAP2, TMCC3, ZNF318, CIZ1, TBC1D22B, MAST4, PGAM4, PALM2AKAP2, RAP1B, PDLIM5, EIF3M, TRAK2, MTCL1, RAB11FIP2, AKAP12, SRGAP1, FHIP1B, ZNRF2, HRH1, DENND4A, RPS28, OSBPL11, LRP1,
KANK1, ALYREF, DTL, PLK1, REEP2, MRTFA, ZNF394, CRTC2, GPSM2, CDK9, BCOR, ACIN1, ARHGAP45, PRKD3, DRD3, RNF157, MRPL17, PTPN11, GABRB3, KCNQ5, PPP1R12B, HACD1, BCL11B, VPS50, AMOTL1,
ISCU, TPI1, KCNK18, CHMP1A, LIMD1, OSBPL7, EIF4G1, PIP5K1A, GIT1, DENND5B, RAB18, MYO9A, HNRNPCL1, SACK1B, NUP98, HUWE1, NCOA6, BICRA, APC2, RBM5, IER3, STIP1, CREB1, SPG11, SMC5,
TAOK1, CEP170, KALRN, SYTL3, DTX2, PREP, MYRIP, CIC, PRRT3, MKNK1, ACLY, FAM53B, CBX8, TERF2IP, RAPGEF1, RECQL4, CHAF1A, KCNB2, CTDSPL2, VCPIP1, PLEC, LGR5, UQCRC1, RGL2, XIRP1,
UVSSA, EPB41L3, R3HCC1, MTMR4, SNURF, ZMYM4, PRICKLE3, FBXO42, PCNT, TMCC1, CDK12, SLC51B, ADGRL3, EGFR, ZMYND8, ARAP2, DENND3, EPS8L1, KCTD20, PPIP5K1, NAA35, LRP4, FAM199X, SKIC2, DCLRE1A,
TP53I11, PRR5L, NRIP1, GNG12, CGN, SF1, KMT2A, PIK3R5, GPR15, CBY1, RGS10, FAM117B, ARHGAP31, MELK, APBA2, FLNB, ZFC3H1, ALS2, PHC3, TMEM100, PDE11A, DMWD, PANK2, SPEG, LURAP1,
PHLPP2, MISP, RIMS2, SUPT5H, TNS3, MACF1, ZNF692, RABEP1, UBR5, SYNJ1, FRMD4A, ATAD2, TC2N, MAST2, GPS1, JCAD, E2F1, MICAL3, NET1, MTFR1L, CIAPIN1, GALNT2, NSFL1C, NEB, SORBS2,
SHANK3, SAXO6, ZNF84, ADCY6, KIF23, RGS3, MAP4, TMEM201, ALKBH5, RHPN2, BRCC3, PGM1, SLC14A2, EDC4, TP53BP2, PTPN14, COBL, ARID5B, NEK3, YJU2B, LRRFIP2, E2F7, RALGAPA1, MKI67, RPS17,
HIVEP3, PRXL2B, RNFT2, MAP3K12, NRDC, DAPK2, RIPOR3, UBE3A, BRWD1, CDC25B, FAM219A, MLLT10, GYS1, USP31, CDYL2, ANK3, OAS2, TRPS1, PEX3, CDK13, ARFGEF1, KIFC1, SYNE2, SIPA1L2, METTL22,
PITPNM1, ITSN2, SFPQ, NSUN5, RBBP6, LSP1, CEP41, P2RY2, NOP58, RFFL, NCOR2, CUX1, NIPBL, PPP1R1A, RANBP1, LZTS1, INVS, RAB11FIP1, FGD6, EFS, DLG5, DMTN, SDHA, UTP14A, OTOP3,
SHANK2, ANAPC1, APBB2, STK11, STAR, GPR137C, KIF1C, JAKMIP1, CD22, TMEM237, ADGRL2, ABL1, EPB41L4A, SRRM2, UBA1, TRIP12, KCNQ3, ZNF275, PCTP, PUM1, MCOLN2, GAS2L1, NCF1, FGD1, CARD11,
ARHGAP11A, KMT2D, RARA, ARHGAP22, PPP1R1B, NSD3, BAHD1, PELI1, ARHGAP23, BIN2, PIKFYVE, ARHGEF2, RIMS1, WIPF2, DAPK1, EIF4G3, KIF27, PRR15, RPL3, PRAM1, TRPA1, RHBDF2, KANK2, EHBP1L1, SRSF9,
RAB3GAP1, TUBB1, RANBP2, HECW1, NEK6, MCU, CCDC18, SYTL4, ITPKB, DAB2IP, ARHGAP20, RIMS3, GFPT1, GPR174, KIAA1217, KIF13A, PLEKHO2, NFRKB, ADD1, CEP85L, PDE3B, TMC5, DVL3, EPN3, BLTP1,
RASGRP2, STX5, OSBPL6, PIK3R4, CLIP1, MAST3, CAPN1, ZFP36L2, TAOK2, PRPF8, LMO7, SLC2A13, NOSIP, WASHC2C, GOPC, SLC9A5, JAKMIP2, TMEM200A, ATF4, CEP131, SLC18B1, DTX1, TRIP10, CCNY, ANKRD27,
EPS15L1, CDC23, SLAIN2, SOX9, PDE7B, NEK1, CRTC1, RC3H2, CHAT, NAV2, SSH1, CEP57, IGFBP1, ARHGEF17, SNTB2, RAPGEF2, EEIG1, CTNND1, HNRNPCL2, LYSMD1, REEP1, SRGAP2, TNS1, BTK, MTCL2,
ADGRG7, SH3BP4, WDR1, DDX28, GFPT2, EIF4ENIF1, WNK1, SALL3, YLPM1, MCMBP, FAM135A, MAP7, THEMIS2, TDRP, HNRNPC, NPR1, SPAST, CLDN23, KIF13B, BCAS3, LSM7, SENP2, BICC1, ARAP3, RAPGEF6,
ADRB2, AKAP5, USP40, MPL, PLCH1, BSN, ARHGEF19, TCEA1, NCAPH2, ARHGAP15, SRCAP, TRPV1, LRFN1, KCNH2, CREBBP, PDZD2, EXOC1, KIAA0586, DENND6A, MAPT, GTSE1, SASH1, LSR, ATP5IF1, TASOR2,
HDAC9, TUSC2, TAB2, BEND3, KIF1A, PTPN7, PRM2, CARMIL2, PLCH2, MTRR, SCN8A, HERC4, SCN7A, ULK1, PFDN4, NADK, HNRNPM, SSH3, WDR7, RIF1, HNRNPCL4, KCNA2, NOP2, SHROOM4, PHC2,
RREB1, POM121, PELP1, WDR62, KCNJ3, LMOD3, PSD4, KLC4, RIPK2, KCNK9, PGAM1, HNRNPCL3, MTMR2, SPECC1L, EXPH5, FCMR, DGKZ, DELE1, SELENON, TJP2, CELSR3, KCNA5, HTT, POM121C, TRIM32,
MYOM2, SHROOM2, PIP5K1B, ITPRID2, ARHGAP21, TOR4A, CECR2, MACC1, SPECC1, PLIN5, FOS, RARG, SLAIN1, ABLIM1, PLEKHA6, CRACR2A, PKLR, ZDHHC5, FRMPD3, PPP6R3, PPP1R3D, PIM3, ALPK2, P2RY1, TP53BP1,
FAM91A1, PDE7A, CDK5R1, AURKB, HDAC4, ATOSB, ERBIN, MINK1, PKP2, EEPD1, CRTC3, KLC3, ANKS1A, PRKD2, MGRN1, FOXO1, TMEM214, FUNDC2, FHOD3, HNRNPK, VIPR2, PFKFB3, SLC24A2, PPP1R13L, MAP3K20,
ZNF337, LHX3, SMARCC1, CDK17, ACACB, TENT2, NCAPD3, HECW2, NFATC1, EPN2, DCUN1D4, FRMD4B, INPP5E, LYL1, GPSM3, ARHGAP30, SLC45A4, RBM22, SMTN, KCNK2, MATR3, PROB1, LAYN, GLI1, ACTN4,
DOK3, DMXL2, EVL, REEP3, CENPI, UBR1, MS4A1, RBM17, PTPN5, CERT1, SPAG9, SIRT7, SHC3, TMEM94, UBAP1, TCERG1, RHOB, DOCK7, MLIP, TP53RK, TIAM2, SETMAR, CAMSAP2, USP6NL, PPM1H,
MAP3K2, BCL9L, HDAC5, GLI2, REEP4, PAK6, FYTTD1, PPFIA1, RPRD1A, FAM117A, ERBB2, CASP9, PABIR1, SCEL, RSBN1, KIAA1210, PPP1R12A, OSBPL3, RELCH, TTN, ZDHHC8, RPTOR, KLC2, EP300, OSBPL10,
DLC1, APC, SYN1, MYO18A, VIPAS39, ARID1A, ADGRG2, PPIP5K2, TDP1, CDR2, AJM1, NF1, PIK3R1, CUL4A, PLEKHA5, PRRT4, MASTL, SLC9A3, CAVIN1, KIDINS220, SPIRE2, ADAM9, CDC42EP4, CRYBG1, ARFGAP2,
HDGFL2, NAV1, PARP1, SHANK1, ZNF609, ARHGEF7, BAIAP2L2, MYLK2, SPAG5, MARCHF7, SIPA1L3, ATF1, MTMR3, MAPKBP1, SH2D3C, PRICKLE2, MAP1S, ARHGAP27, DENND1A, RAP1A, TTLL11, TRIM17, FLNA, KCNQ2, CHERP,
BMAL1, SOX6, PRKD1, SENP7, SRSF1, METTL3, SRSF4, MTSS2, DHX57, TMEM9B, ERCC6L, LRIG3, TBC1D10C, CFTR, USP13, RRP12, MYH11, CCR7, SPTAN1, CDK18, PBRM1, RRAD, PLEKHH2, FANCM, ENDOG,
HDAC7, SYT17, PDE3A, FADD, ATN1, FAM171B, SPHK2, PTPN21, MICALL1, DCAF10, PKP3, MAP3K7, STX12, CUEDC1, MLPH, HPS5, KDM5B, CRK, BSDC1, GEM, BRD1, UBR4, ZCCHC24, MTUS1, AKAP11,
PCDH12, FOXO3, FAM53C, TIAM1, PDE1C, PRRC2A, NOP56, FRYL, SP140, CCDC88B, HEXD, BLTP3B, TBC1D14, USP8, SLC8B1, RASIP1, PITPNM2, DNAJC21, KATNIP, MAP7D1, GABRB1, CDC26, CPS1, CYS1, TLK1,
ARHGAP9, CRYBG3, KIFC3, SOX5, GEMIN5, CDC14A, PPFIBP1, BRCA2, KRCC1, PTPN3, SARM1, CAVIN2, SENP6, ARHGEF12, PHLDB2, DEF6, DSP, NHS, PLA2G4C, MAP2, RERE, RPL13, KDM3B
